Organism: Homo sapiens
Source: Rat Genome Database disease ontology annotations
Evidence codes: IAGP association of genotype and phenotype; IDA direct assay; IEP expression pattern; IMP mutant phenotype; ISO sequence orthology

Genes annotated directly (46):
- KRAS (KRas proto-oncogene, GTPase): treatment, ISO PMID:22074740
- RESP18 (regulated endocrine specific protein 18): ISO PMID:29570433
- AGER (advanced glycosylation end-product specific receptor): IEP PMID:22669512; ISO PMID:22698914 | treatment, ISO PMID:21704028
- MAPK1 (mitogen-activated protein kinase 1): ISO PMID:23698112 | ameliorates, ISO PMID:21530658
- FCAR (Fc alpha receptor): IMP PMID:18250479
- CYGB (cytoglobin): treatment, ISO PMID:20719976
- STAT6 (signal transducer and activator of transcription 6): ISO PMID:15647835
- NQO1 (NAD(P)H quinone dehydrogenase 1): treatment, ISO PMID:23056222
- ENG (endoglin): ISO PMID:15033991; ISO PMID:16440600 | treatment, ISO PMID:15475654
- FN1 (fibronectin 1): ISO PMID:22052058
- IFNG (interferon gamma): treatment, ISO PMID:10594787
- ARRB2 (arrestin beta 2): ISO PMID:28274926
- GFER (growth factor, augmenter of liver regeneration): treatment, IDA PMID:24844766
- TNFRSF1A (TNF receptor superfamily member 1A): ISO PMID:10564241
- CRP (C-reactive protein): ISO PMID:21383672 | onset, IMP PMID:21383672
- NCF2 (neutrophil cytosolic factor 2): ISO PMID:22326221 | ameliorates, ISO PMID:22326221
- CYP2J2 (cytochrome P450 family 2 subfamily J member 2): IDA PMID:22260463
- CYBB (cytochrome b-245 beta chain): IEP PMID:22568654 | treatment, ISO PMID:22568654
- CPB2 (carboxypeptidase B2): ISO PMID:17988229
- MMP9 (matrix metallopeptidase 9): ISO PMID:23006043
- XDH (xanthine dehydrogenase): treatment, ISO PMID:22350467
- MIR542 (microRNA 542): ISO PMID:32470449
- TLR2 (toll like receptor 2): ISO PMID:22777483
- EPAS1 (endothelial PAS domain protein 1): ISO PMID:22299048
- MMP1 (matrix metallopeptidase 1): IMP PMID:14674437
- SERPINE1 (serpin family E member 1): ISO PMID:26869361 | treatment, ISO PMID:27018336
- CLU (clusterin): ISO PMID:22052058
- LCN2 (lipocalin 2): ISO PMID:22342673
- ADAM17 (ADAM metallopeptidase domain 17): IEP PMID:22015440
- COL3A1 (collagen type III alpha 1 chain): ISO PMID:20610530; ISO PMID:23224993
- HAVCR1 (hepatitis A virus cellular receptor 1): ISO PMID:22342673
- PPARGC1A (PPARG coactivator 1 alpha): ISO PMID:21784897
- MYC (MYC proto-oncogene, bHLH transcription factor): ISO PMID:19297557
- NPHS1 (NPHS1 adhesion molecule, nephrin): treatment, ISO PMID:24108235
- SOD2 (superoxide dismutase 2): ISO PMID:19458120
- LEPR (leptin receptor): disease progression, ISO PMID:27465994
- BDKRB1 (bradykinin receptor B1): ISO PMID:18809736
- LRP1 (LDL receptor related protein 1): ISO PMID:18037995
- EDNRA (endothelin receptor type A): ISO PMID:11078391
- BMP6 (bone morphogenetic protein 6): severity, ISO PMID:21356359
- ECE1 (endothelin converting enzyme 1): ISO PMID:11078391
- ACE (angiotensin I converting enzyme): IEP PMID:10504496 | treatment, ISO PMID:10644663
- CCL3 (C-C motif chemokine ligand 3): ISO PMID:21370451
- PLAU (plasminogen activator, urokinase): ISO PMID:15882265; ISO PMID:19690163
- UMOD (uromodulin): IAGP from ClinVar
- TLR4 (toll like receptor 4): ISO PMID:22777483

Shown not to apply (1):
- IFNG : no association, ISO PMID:8289579

Further genes annotated to more specific terms (131):
ACE2, ACTA2, ACTN4, ACTR3, AGT, AGTR1, AGTR2, ANGPT2, ANLN, ANXA5, APOE, APOL1, ARHGAP24, AVIL, AZGP1, BBS2, BBS7, C3, CASP9, CAT, CCL11, CCN2, CD2AP, CEP120, CEP290,
CFB, CFH, CFI, CMAS, COL1A1, COL4A1, COL4A4, COL4A5, COQ2, COQ8B, CPLANE1, CRB2, CUBN, DDX41, DGKE, EDN1, EPO, ESR2, EYA1, FAT1, FBN1, GCLM, GNAQ, HADHB, HBEGF,
HR, HSPB1, IL1B, INF2, INPP5E, ITGB3, ITGB4, JAG1, LAMB2, LEFTY1, LIPC, LMX1B, LPL, MED28, MIR193A, MME, MMP2, MPV17, MT-TL1, MT-TY, MYH10, MYH9, MYO1E, MYO9A, NOS2,
NPHP1, NPHP4, NPHS2, NR3C1, NUP107, NUP205, NUP93, PAX2, PCNA, PDSS2, PIAS1, PKD1, PLA2G7, PLCE1, PLEKHA7, PMM2, PODXL, PPARG, PPP3CA, PPP3CB, RAP1GAP, REG1A, REN, RGS2, RNLS,
RPGRIP1L, SCARB2, SDCCAG8, SGPL1, SHC1, SHH, SLC26A3, SLC2A1, SLC38A8, SMAD3, SMARCAL1, SPP1, SREBF2, SRGAP1, STAT3, SYNPO, TCTN2, TGFB1, TGFBI, TMEM63C, TNF, TNFAIP2, TNFRSF1B, TRIM8, TRPC6,
TULP3, VLDLR, VWF, WT1, XPO5, ZMPSTE24

Disease: renal fibrosis
A kidney disease that is characterized by progressive detrimental connective tissue deposition of the kidney parenchyma leading to deterioration of renal function.
Identifier: DOID:0050855
Synonyms: kidney fibrosis
Parent terms: is a kidney disease; is a Fibrosis
Child terms with annotated genes: glomerulosclerosis (133); Tubulointerstitial Fibrosis (14); HEPATORENOCARDIAC DEGENERATIVE FIBROSIS (1)
